# rapsn

Organism: Homo sapiens
Source: Harmonizome dataset GeneRIF Biological Term Annotations
Set type: biological term
Association: gene-biological term associations from literature-supported statements describing functions of genes
Measurement: association by literature curation

receptor-associated protein of the synapse. This gene encodes a member of a family of proteins that are receptor associated proteins of the synapse. The encoded protein contains a conserved cAMP-dependent protein kinase phosphorylation site, and plays a critical role in clustering and anchoring nicotinic acetylcholine receptors at synaptic sites by linking the receptors to the underlying postsynaptic cytoskeleton, possibly by direct association with actin or spectrin. Mutations in this gene may play a role in postsynaptic congenital myasthenic syndromes. Alternatively spliced transcript variants encoding multiple isoforms have been observed for this gene. [provided by RefSeq, Apr 2011] (NCBI Entrez Gene Database, 5913)

Genes (4):
CHRNA1, CHRNB1, CHRND, RAPSN
